pcmt1
Homo sapiens, Harmonizome dataset GeneRIF Biological Term Annotations

protein-L-isoaspartate (D-aspartate) O-methyltransferase. This gene encodes a member of the type II class of protein carboxyl methyltransferase enzymes. The encoded enzyme plays a role in protein repair by recognizing and converting D-aspartyl and L-isoaspartyl residues resulting from spontaneous deamidation back to the normal L-aspartyl form. The encoded protein may play a protective role in the pathogenesis of Alzheimer's disease, and single nucleotide polymorphisms in this gene have been associated with spina bifida and premature ovarian failure. Alternatively spliced transcript variants encoding multiple isoforms have been observed for this gene. [provided by RefSeq, Oct 2011] (NCBI Entrez Gene Database, 5110)

Set type: biological term
Association: gene-biological term associations from literature-supported statements describing functions of genes
Measurement: association by literature curation

Genes (3):
- MIR15A (microRNA 15a)
- MIR16-1 (microRNA 16-1)
- PCMT1 (protein-L-isoaspartate (D-aspartate) O-methyltransferase)
